Organism: Gallus gallus
Source: Gene Ontology annotations
Aspect: biological process
Evidence codes: IEA electronic annotation

Genes annotated directly (1):
- ACOT7 (acyl-CoA thioesterase 7): involved in, IEA

GO term: palmitic acid biosynthetic process
The chemical reactions and pathways resulting in the formation of palmitic acid.
Identifier: GO:1900535
Parent terms: is a long-chain fatty acid biosynthetic process
